Organism: Homo sapiens
Source: Harmonizome dataset HMDB Metabolites of Enzymes
Set type: metabolite
Association: protein-metabolite associations by manual literature curation
Measurement: association by literature curation

Genes (34):
LIPC, CEL, LIPG, P4HB, APOA5, CPT1B, CD36, PNLIP, PLB1, MOGAT2, APOA4, MOGAT1, CETP, APOC3, APOA1, MTTP, PNLIPRP1, CPT1A, DGAT1, LIPE, MOGAT3, LIPA, PNPLA3, CES1, CPT2,
LPL, PNLIPRP2, APOE, MGLL, PNPLA4, SLC27A1, APOB, DGAT2, LIPF

Gene set: TG(22:0/20:3n6/18:2(9Z,12Z))
Link: http://www.hmdb.ca/metabolites/HMDB46716
